negative regulation of testicular blood vessel morphogenesis
Bos taurus, Gene Ontology annotations

Any process that stops, prevents, or reduces the frequency, rate or extent of blood vessel morphogenesis in the testicle.

Identifier: GO:0061369
Parent terms: is a negative regulation of blood vessel morphogenesis
Aspect: biological process
Evidence codes: IEA electronic annotation

Genes annotated directly (1):
- WNT4 (Wnt family member 4): involved in, IEA
